# pancuronium

Organism: Homo sapiens
Source: DrugCentral

Targets (6):
- CHRNA1 (cholinergic receptor nicotinic alpha 1 subunit): antagonist; mechanism of action; pIC50 8.201; ion channel
- CHRNA4 (cholinergic receptor nicotinic alpha 4 subunit): pIC50 8.26; ion channel
- CHRNB1 (cholinergic receptor nicotinic beta 1 subunit): antagonist; mechanism of action; pIC50 8.201; ion channel
- CHRNB2 (cholinergic receptor nicotinic beta 2 subunit): pIC50 8.26; ion channel
- CHRND (cholinergic receptor nicotinic delta subunit): antagonist; mechanism of action; pIC50 8.201; ion channel
- CHRNG (cholinergic receptor nicotinic gamma subunit): pIC50 7.09; ion channel
